ZBTB41 (zinc finger and BTB domain containing 41)
Homo sapiens, ChEA3 tissue library, cervix

Content: genes co-expressed with the factor in samples of this tissue

Co-expressed genes (300):
OXR1, YES1, MIB1, ANKRA2, CRYBG3, ZNF443, PPP1R12A, PPFIBP1, SP3, BNIP2, FBXO28, TMEM263, FRS2, ANKIB1, EDEM3, EPS15, SLC25A46, KIF5B, ZNF148, PIK3CA, CFAP97, USP25, VGLL3, WWP1, EFCAB7,
LPGAT1, RALGPS2, BBS7, SSX2IP, BPNT2, GABPA, URI1, UHMK1, DESI2, ITGB1, UACA, CAMSAP2, SCYL2, TRIM23, CEP170, ARL5A, MAN1A2, FAM199X, LTN1, BBS12, BBS10, SOS1, TOPORS, COPB1, TMEM64,
CDC50A, WDR26, ZNF146, TRUB1, HS2ST1, SPAST, GNG12, SLK, NFYB, LNPK, SMARCAD1, ADAM10, KTN1, CSNK1G3, COG6, GOPC, SMAD5, RASA1, TM9SF3, NUDT21, BIVM-ERCC5, PRIMPOL, NCKAP1, NRIP1, FEM1B,
STRN, TBCEL, EXOC5, TRAPPC6B, SKIC3, ZNF189, ARHGAP12, MIS18BP1, SUCO, VAMP4, POT1, ZBTB33, TWF1, CARNMT1, KATNAL1, CEP120, SECISBP2L, GNAI1, PPM1A, SPATA7, C1GALT1, MAP4K3, RB1CC1, RHOT1, HAUS6,
TCAF1, SPRED1, FNBP1L, CSDE1, SOCS6, RWDD4, C4orf46, CTNNAL1, USO1, PKN2, RP11-454L9.2, ZFP91, OSBPL9, RAD54B, ANKRD50, SMC3, C10orf88, PCMTD1, TMEM87B, LCA5, JRKL, SLFN5, ZNF112, IMPACT, THAP12,
DEK, HNRNPLL, TMEM117, TMX3, ZNF184, EEF1A1P16, RCBTB1, FAM20B, ARL1, AP1AR, MINDY3, ARHGAP5, CGGBP1, TBL1XR1, RYK, ZMYND11, TRAPPC11, CFHR3, DNAJC13, CDK17, BBX, RPS6KC1, CTD-2623N2.3, ZNF12, WDR47,
TRIM60P18, PHACTR2, SAMD8, ZNF260, RRAS2, HLTF, RGS7, ZNF436, NCBP2, LRRC40, TMEM106B, PRPF40A, FGD6, INSIG2, SERTAD4, ASB7, PRKCI, ZYG11B, P4HA1, MYO6, CDC37L1, TMTC3, PRRG1, SAR1A, MAP4K5,
ZBTB1, TRAM1, COPB2, VN1R83P, CEP70, COG3, PHTF2, ECT2, CD109, CCDC112, PIGN, PRKAA1, SEC24B, DEPDC1, ZNF33BP1, STX2, FAM8A1, LIN54, MSANTD4, VIRMA, RNF38, SOCS4, GNPDA2, SOS2, EIF2AK2,
CEP290, NEDD1, ANO6, OSGIN2, TPP2, PPM1B, EFR3A, PPP1CB, ZMYM2, ASAP2, FHIP2A, APC, CUL5, AGGF1, DIMT1, CCDC50, EEA1, CCSER2, HSPA13, VEZT, UFL1, RAP2A, USP47, PRKAR1A, BRD10,
RNF217, CD24, KYAT3, MIOS, WASHC4, REEP3, RDH14, PRKAB2, DHX40, MAP2K4, LEPR, PLS3, RECQL, KCTD3, MAPK6, SS18, NEK7, CAND1, CENPQ, CUL4B, ACAP2, SH3GLB1, VPS54, DORIP1, PLOD2,
INTS8, GPSM2, CTAGE15, ARFGEF1, FEZ2, TAF9B, LRRC58, USP1, IFT80, RAD21, TMEM65, SPIN1, PGM3, NCOA3, ABHD17B, SUDS3, CCSAP, RO60, ARPP19, SOCS5, PSIP1, ZZZ3, FBXO11, HEMGN, FIG4,
WASL, RBL2, MANEA, PHF3, SRPK2, FAR1, KLHL9, RAVER2, GOLGA5, RRM2B, CD2AP, NAA30, ADAM9, LYSMD3, PPP3CB, AOX1, ZNF700, PDLIM5, ARSJ, ZNF92, RMDN1, REXO2, ZFYVE9, SNX13, SPIRE1
